Organism: Gallus gallus
Source: Gene Ontology annotations
Aspect: biological process
Evidence codes: IEA electronic annotation

Genes annotated directly (2):
- YWHAZ (tyrosine 3-monooxygenase/tryptophan 5-monooxygenase activation protein zeta): involved in, IEA
- PLXND1 (plexin D1): involved in, IEA

GO term: synaptic target recognition
The process in which a neuronal cell in a multicellular organism interprets signals produced by potential target cells, with which it may form synapses.
Identifier: GO:0008039
Synonyms: neuronal targeting
Parent terms: is a neuron recognition
